Organism: Gallus gallus
Source: Gene Ontology annotations
Aspect: molecular function
Evidence codes: IBA biological aspect of ancestor; IEA electronic annotation

Genes annotated directly (4):
- METTL21C: enables, IBA
- N6AMT1: enables, IBA; IEA
- METTL21EP: enables, IBA
- METTL22: enables, IEA; IBA

Genes annotated directly: enables, IEA (6):
METTL11B HEMK1 TSLIG3B NTMT1 SETD3 METTL21A

Further genes annotated to more specific terms (68):
- ASH1L
- ATPSCKMT (ATP synthase c subunit lysine N-methyltransferase)
- CAMKMT (calmodulin-lysine N-methyltransferase)
- CARNMT1 (carnosine N-methyltransferase 1)
- CCDC170 (coiled-coil domain containing 170)
- DNMT3A
- DOT1L
- DPH5 (diphthamide biosynthesis 5)
- EEF1AKMT1
- EEF2KMT
- EHMT1
- ETFBKMT
- EZH1 (enhancer of zeste 1 polycomb repressive complex 2 subunit)
- EZH2 (enhancer of zeste 2 polycomb repressive complex 2 subunit)
- FAM173A (family with sequence similarity 173 member A)
- FBXO11 (F-box protein 11)
- ICMT
- JARID2 (jumonji and AT-rich interaction domain containing 2)
- KMT2A
- KMT2C
- KMT2D
- KMT5A
- KMT5B
- LCMT1
- LOC107050768 (histone-lysine N-methyltransferase SETD1A-like)
- LOC431092 (endothelin-converting enzyme 2-like)
- MECOM (MDS1 and EVI1 complex locus)
- METTL10
- METTL13
- METTL18
- METTL23
- METTL9
- MGMT
- NDUFAF7 (NADH:ubiquinone oxidoreductase complex assembly factor 7)
- NSD1 (nuclear receptor binding SET domain protein 1)
- PCMT1 (protein-L-isoaspartate (D-aspartate) O-methyltransferase)
- PCMT1L (protein-L-isoaspartate (D-aspartate) O-methyltransferase)
- PCMTD1 (protein-L-isoaspartate (D-aspartate) O-methyltransferase domain containing 1)
- PRDM13 (PR/SET domain 13)
- PRDM16 (PR/SET domain 16)
- PRDM2 (PR/SET domain 2)
- PRDM6 (PR/SET domain 6)
- PRDM8 (PR/SET domain 8)
- PRMT1
- PRMT3
- PRMT5
- PRMT7
- PRMT9
- SETBP1 (SET binding protein 1)
- SETD1A (SET domain containing 1A)
- SETD2 (SET domain containing 2)
- SETD4 (SET domain containing 4)
- SETD5 (SET domain containing 5)
- SETD6 (SET domain containing 6)
- SETD7
- SETDB1
- SETDB2 (SET domain bifurcated 2)
- SETMAR (SET domain and mariner transposase fusion gene)
- SMYD1 (SET and MYND domain containing 1)
- SMYD2 (SET and MYND domain containing 2)
- SMYD3 (SET and MYND domain containing 3)
- SMYD4 (SET and MYND domain containing 4)
- SMYD5 (SMYD family member 5)
- SUV39H2 (suppressor of variegation 3-9 homolog 2)
- TP53BP1 (tumor protein p53 binding protein 1)
- VCPKMT
- WHSC1 (Wolf-Hirschhorn syndrome candidate 1)
- WHSC1L1 (Wolf-Hirschhorn syndrome candidate 1-like 1)

GO term: protein methyltransferase activity
Catalysis of the transfer of a methyl group (CH3-) to a protein.
Identifier: GO:0008276
Synonyms: protein methylase activity
Parent terms: is a methyltransferase activity; is a catalytic activity, acting on a protein
Child terms with annotated genes: methylated-DNA-[protein]-cysteine S-methyltransferase activity (1); diphthine synthase activity (1); protein-arginine N-methyltransferase activity (8); protein-lysine N-methyltransferase activity (50); protein-L-histidine N-tele-methyltransferase activity (2); protein-glutamine N-methyltransferase activity (2); histone methyltransferase activity (43); protein carboxyl O-methyltransferase activity (6); N-terminal protein N-methyltransferase activity (2); protein-cysteine methyltransferase activity (2); protein-L-histidine N-pros-methyltransferase activity (2); diphthine methyl ester synthase activity (1)
